Organism: Homo sapiens
Source: miEAA, NPInter precursor

microRNAs (7):
hsa-mir-30c-1, hsa-mir-6807, hsa-mir-24-1, hsa-mir-421, hsa-mir-216b, hsa-mir-194-2, hsa-mir-448

microRNA set: DMXL2
